GJB4 (Homo sapiens): relations recorded in curated interaction databases

GJB4 interacts with C4orf3 (IntAct/BioGRID) [PMID 32296183]; COMT (IntAct/BioGRID) [PMID 32296183]; KLRC1 (IntAct/BioGRID) [PMID 32296183]; LHFPL5 (IntAct/BioGRID) [PMID 32296183]; PSME1 (IntAct/BioGRID) [PMID 28514442]; TM4SF4 (IntAct/BioGRID) [PMID 32296183]; TMBIM6 (IntAct/BioGRID) [PMID 32296183]; TMEM11 (IntAct/BioGRID) [PMID 32296183]; TMEM218 (IntAct/BioGRID) [PMID 32296183]; TMEM86A (IntAct/BioGRID) [PMID 32296183].